Organism: Homo sapiens
Source: Harmonizome dataset Reactome Pathways 2024
Set type: pathway
Association: protein-pathway associations from curated pathways
Measurement: association by literature curation

Genes (11):
- ACTB (actin beta)
- ACTG1 (actin gamma 1)
- AP2M1 (adaptor related protein complex 2 subunit mu 1)
- CLTA (clathrin light chain A)
- CLTB (clathrin light chain B)
- CLTC (clathrin heavy chain)
- CLTCL1 (clathrin heavy chain like 1)
- DAB2 (DAB adaptor protein 2)
- DNM1 (dynamin 1)
- DNM2 (dynamin 2)
- GJA1 (gap junction protein alpha 1)

Gene list: Formation of annular gap junctions
Link: https://reactome.org/PathwayBrowser/#/R-HSA-196025
